Organism: Sus scrofa
Source: Gene Ontology annotations
Aspect: cellular component
Evidence codes: IBA biological aspect of ancestor; IEA electronic annotation; ISS sequence or structural similarity

Genes annotated directly (3):
- CHM (CHM Rab escort protein): part of, IEA; IBA
- CHML (CHM like Rab escort protein): part of, IEA; IBA
- RABGGTA: part of, ISS; IBA

GO term: Rab-protein geranylgeranyltransferase complex
An protein-containing complex which catalyzes of the transfer of a geranyl-geranyl group from geranylgeranyl pyrophosphate to a Rab protein. In mammals it is composed of an alpha and a beta subunit, and associates with an accessory protein Rep (Rab escort protein).
Identifier: GO:0005968
Synonyms: GGTase-II complex; Rab geranylgeranyltransferase complex; RabGGTase complex
Parent terms: is a transferase complex; part of cytoplasm
